# clathrin-dependent endocytosis (GO:0072583)

Organism: Caenorhabditis elegans
Source: WormEnrichr library Coexpression Predicted GO Biological Process 2018
Set type: genes predicted for the term from their co-expression with genes already linked to it

Genes (200):
aat-5, abts-3, acr-19, acy-2, aex-3, aex-6, amt-3, avr-14, B0198.3, bug-1, cab-1, cal-4, camt-1, cat-1, ccb-1, cdk-14, cdka-1, ceh-14, ceh-17, ceh-24, cfi-1, cha-1, che-12, cho-1, ckk-1,
ckr-2, clip-1, cmk-1, cpna-4, cpna-5, cwp-5, daf-37, daf-5, dgk-1, dkf-2, dlk-1, dop-1, dop-2, dop-3, dop-5, dop-6, dyc-1, dyn-1, eat-4, egl-10, egl-19, egl-2, egl-21, egl-3, egl-36,
egl-47, egl-8, exc-7, F10E7.9, F21D12.3, F54C9.7, feh-1, flp-1, flp-18, flp-7, flp-9, frm-3, gar-1, gar-2, gbb-1, gbb-2, glc-3, glr-1, glr-3, glr-5, gnrr-4, gpa-14, gpa-2, gpa-3, gpa-7,
gpb-1, gpcp-1, grk-2, hda-4, hif-1, hlh-30, ida-1, jac-1, jnk-1, jph-1, K09E9.4, K11H12.9, kcc-2, kcnl-2, kin-1, kin-2, klu-1, lad-2, lgc-30, lgc-39, lgc-46, lgc-50, lgc-56, lgc-57, lgc-58,
lin-14, lron-14, M03C11.1, madd-4, mapk-15, marc-5, mca-3, mec-1, mec-4, mgl-2, mgl-3, mod-1, nca-2, ncx-4, nhr-6, nlg-1, nlp-14, npr-16, npr-18, npr-27, npr-3, nsf-1, olrn-1, pag-3, pde-1,
pde-3, pde-4, pdfr-1, pkc-1, plc-1, plx-2, ptl-1, ptp-3, qui-1, rab-3, rab-37, rbf-1, rga-6, rimb-1, sad-1, saeg-1, sbt-1, scd-2, ser-3, ser-4, slo-1, slo-2, sng-1, snn-1, snt-1,
snt-4, sol-1, sta-1, sulp-1, syd-1, syg-1, tag-180, tax-6, tbc-16, tbc-8, tmc-1, tom-1, tpa-1, trk-1, trp-1, trp-2, twk-17, twk-39, twk-43, twnk-1, tyra-3, ubc-17, ubc-21, unc-10, unc-103,
unc-104, unc-13, unc-14, unc-16, unc-17, unc-18, unc-2, unc-25, unc-31, unc-36, unc-41, unc-43, unc-47, unc-49, unc-53, unc-58, unc-64, unc-7, unc-73, unc-77, unc-79, unc-80, unc-9, zag-1, zfh-2
